hsa-miR-3195
Homo sapiens, Harmonizome dataset TargetScan Predicted Nonconserved microRNA Targets

Link: http://www.targetscan.org/cgi-bin/targetscan/vert_70/targetscan.cgi?mirg=hsa-miR-3195
Set type: microRNA
Association: target gene-microRNA associations predicted using nonconserved miRNA seed sequences
Measurement: association by computational motif search

Genes (41):
NAT16 STMN4 LMNTD1 PITPNB SLC35B4 LINC02897 HOXB6 PFKFB4 MAGI2 MAPRE3 GPAT4 RBM33 MACROH2A2 BNIPL PRIMA1 FBXL8 GAS6 OSBP SH3RF3 KDM6B LMTK2 CHST10 BRF1 PIM3 RFX1
PHAX CHMP6 HOXB13 THAP3 ZNF273 ZNF629 PRKRIP1 KIAA0232 MCCD1 CD6 C20orf203 FGFR1 ERCC3 WIZ MKNK2 MAGIX
